# ZNF814 (zinc finger protein 814)

Organism: Homo sapiens
Source: ChEA3 tissue library, endocrine glands
Content: genes co-expressed with the factor in samples of this tissue

Co-expressed genes (300):
CCDC122, FAM228B, ZSCAN30, ATP9B, ZNF471, ANKRD36, ZC3H11D, ERVW-1, MTRFR, NOPCHAP1, KLRD1, ATXN3, FRK, KIAA1328, SHISA9, INTU, CYP3A5, CCDC125, RP11-124L9.2, ENOSF1, AKR1B15, HELB, APOL4, EFHC1, NDUFA3P2,
RP1-3E10.2, ACSM2A, FNTA, RP11-320P11.1, MDM4, ADGB, FSIP2, RP3-388M5.8, SCART1, FTO, GAPDHP39, DNAH7, RPAP2, B4GALNT2, RP11-106E7.1, AP000769.1, ZNF354B, ACOT11, RP11-95J11.1, CTD-2553L13.7, RASEF, DNM1P47, RP1-76C18.1, OPHN1, CCDC90B,
KPNA5, MLH3, RP11-317B17.4, RP11-484L7.2, FGGY, ZNF160, ADAMTSL3, SMAD2, PCDHA4, RPL17P17, ADAM32, EFCAB6, SPATA6L, TNRC6B, LRIG2, HTR1DP1, ZBTB37, WDPCP, CTC-470E21.1, TIGD1, CCDC169, CHD7, ANKRD36B, MPV17L, NKTR,
NDUFB4P6, AC007679.4, ZNF483, RP11-220I1.4, RPL23AP40, RP11-73E6.2, CUBN, BAZ2B, ZNF397, CFLAR, CFAP69, SLC22A25, ZNF91, REL, MIPOL1, HLA-DQA1, C12orf76, AC104058.1, EP400P1, ALDH7A1P1, USF3, TUT4, AC008072.1, SLC2A3P2, RP11-822E23.6,
UNC13C, WTIP, ASTN2, ZNF37A, RP11-536C10.3, ZNF859P, C2CD3, SYNE2, FBXO15, RP11-98J23.1, NMNAT1P1, ZNF587, FCRL5, KYNU, RP11-655B23.1, ASB3, TPH2, CYB5R4, ZNF721, KIAA0825, NRSN1, RP11-1264N5.1, SPG11, RP5-1115A15.2, MYO9A,
ALPK1, RP1-134O19.3, RP11-201O14.2, STK33, DIP2A, PGM5P2, RP5-1100E15.4, RP11-972L6.2, SLFN12L, RP11-848G14.5, ALMS1, PLEKHM1P1, SMG1P1, ZNF585B, CCDC144BP, CYB5R5, NRDE2, UNC80, TMEM45A, ZNF506, POU5F2, HTN1, SSTR2, RP11-455G16.1, UBE2CP1,
AVL9, SPTLC3, ASB9P1, RP11-477L16.2, MYORG, ORC4, TTC34, RGPD8, UTRN, PARP15, AC007790.4, ASPA, FRY, HTRA4, RP11-117N2.2, WDR7, NEGR1, RP5-1173P7.1, OR5C1, SLC35E3, AMZ2P2, KB-1562D12.2, SZT2, ZNF594, MRPS33P2,
FAM241A, U51561.1, PCDHGA8, MKRN5P, RREB1, HERC1, RP11-427P5.2, CRYBG3, OR52B6, RP11-384L8.2, CYSLTR1, AC007312.3, CDKAL1, TMEM212, LCLAT1, AGO3, ZNF37BP, SMG1P5, ZNF808, RABGAP1L, UBR1, NPHP3, KCNB1, CAPS2, POTEC,
GABPB2, SHPRH, STUM, MOK, OR52B5P, ZNF19, RP11-15J10.9, GATAD1, BMP2KL, AP4S1, MTND2P11, BPTF, ZNF737, DUXB, EIF5A2P1, PHB1P2, ZFP14, SLC60A2, RP11-482L11.1, SSR1P1, PCSK7, AC124312.1, CCDC144A, RP11-317F20.2, CPLANE1,
HEMK2, KCNV1, DDHD1, SHANK2, GTF2IRD2B, YBX1P3, CEP128, ANKRD30BL, POLR3DP1, UBN2, OTUD4P1, ARL17B, CTD-2007H13.1, KLHL6, MRPL57P8, CDKL5, BIRC6, PPP1R8P1, RP11-73M18.11, NFIB, KMT2C, LRRC37A2, ARID1B, GOLGA2P5, HEMK1,
AC011816.1, FABP7P1, RP11-1029M24.4, RDH16, RBMS2, ALG11, NBEAL1, LCN15, RUFY3, RP11-775J23.2, VPS13C, TRMT9B, FGF13, HDAC1P2, AC005539.2, RP4-620E11.4, PGBD2, RP11-359B20.1, TRDMT1, ZNF532, RP11-528A10.2, DNAH6, HYPK, RPS26P21, SSH2,
RP11-974F13.5, VPS13D, RPS12P10, RP11-10G15.4, PHB1P6, SPATA31G1, MDN1, EPPIN, DDX3P1, SACK1F, CYP51A1P3, RPL21P23, ATM, SETX, XAF1, MTHFR, PHLPP2, COA1, NANOGP4, RUNX1T1, ODF2L, PPEF2, HRNR, CYP2B6, RP11-57B24.2
